Organism: Mus musculus
Source: CellMarker 2.0
Tissue: Skin
Condition: normal

Marker genes (2):
- Cd69 (CD69 antigen): experiment (PMID 33208504)
- Itgae (integrin alpha E, epithelial-associated): reported as CD103; experiment (PMID 33208504)

Cell type: Tissue-resident memory T cell, Skin
Papers: Long-term skin-resident memory T cells proliferate in situ and are involved in human graft-versus-host disease. Science translational medicine 2020 (PMID 33208504)
